RPS6KA2
Homo sapiens, Harmonizome dataset PhosphoSitePlus Substrates of Kinases

ribosomal protein S6 kinase, 90kDa, polypeptide 2. This gene encodes a member of the RSK (ribosomal S6 kinase) family of serine/threonine kinases. This kinase contains 2 non-identical kinase catalytic domains and phosphorylates various substrates, including members of the mitogen-activated kinase (MAPK) signalling pathway. The activity of this protein has been implicated in controlling cell growth and differentiation. Alternate transcriptional splice variants, encoding different isoforms, have been characterized. [provided by RefSeq, Jul 2008] (NCBI Entrez Gene Database, 6196)

Link: http://www.ncbi.nlm.nih.gov/gene/6196
Set type: kinase
Association: substrate-kinase associations from low-throughput or high-throughput phosphoproteomics data
Measurement: association by data aggregation

Genes (2):
CREB1, RPS6KA2
